Sunitinib
Homo sapiens, DSigDB

Evidence: kinase inhibitor profiling, RBC panel

Targets (23):
- STK4 (serine/threonine kinase 4): 10.7% of control activity at 0.5uM
- MAP4K5 (mitogen-activated protein kinase kinase kinase kinase 5): 4.06% of control activity at 0.5uM
- MELK (maternal embryonic leucine zipper kinase): 10.39% of control activity at 0.5uM
- LRRK2 (leucine rich repeat kinase 2): 3.34% of control activity at 0.5uM
- FLT3 (fms related receptor tyrosine kinase 3): 2.71% of control activity at 0.5uM
- CHEK2 (checkpoint kinase 2): 7.13% of control activity at 0.5uM
- NTRK2 (neurotrophic receptor tyrosine kinase 2): 9.78% of control activity at 0.5uM
- CAMK2A (calcium/calmodulin dependent protein kinase II alpha): 14.46% of control activity at 0.5uM
- CAMK2D (calcium/calmodulin dependent protein kinase II delta): 11.56% of control activity at 0.5uM
- PDGFRA (platelet derived growth factor receptor alpha): 10.85% of control activity at 0.5uM
- KIT (KIT proto-oncogene, receptor tyrosine kinase): 8.74% of control activity at 0.5uM
- NTRK3 (neurotrophic receptor tyrosine kinase 3): 2.37% of control activity at 0.5uM
- YES1 (YES proto-oncogene 1, Src family tyrosine kinase): 5.91% of control activity at 0.5uM
- PHKG1 (phosphorylase kinase catalytic subunit gamma 1): 5.12% of control activity at 0.5uM
- NUAK1 (NUAK family kinase 1): 2.75% of control activity at 0.5uM
- CSF1R (colony stimulating factor 1 receptor): 7.28% of control activity at 0.5uM
- MAP4K4 (mitogen-activated protein kinase kinase kinase kinase 4): 12.44% of control activity at 0.5uM
- MINK1 (misshapen like kinase 1): 10.46% of control activity at 0.5uM
- CLK2 (CDC like kinase 2): 13.59% of control activity at 0.5uM
- NTRK1 (neurotrophic receptor tyrosine kinase 1): 11.46% of control activity at 0.5uM
- MYLK2 (myosin light chain kinase 2): 7.74% of control activity at 0.5uM
- LCK (LCK proto-oncogene, Src family tyrosine kinase): 13.24% of control activity at 0.5uM
- RET (ret proto-oncogene): 3.43% of control activity at 0.5uM
